microRNA set: response to axon injury (GO:0048678)
Species: Rattus norvegicus
Database: miEAA, GO Annotations indirect mature

microRNAs (5):
rno-miR-1-3p, rno-miR-145-5p, rno-miR-181d-3p, rno-miR-34a-3p, rno-miR-423-3p
